Gene set: BL2507 (TLK1)
Species: Homo sapiens
Database: Harmonizome dataset NURSA Protein Complexes
Set type: protein complex
Association: protein-protein complex associations by identification of protein in complex recovered using IP-MS
Measurement: protein complex by immuno-precipitation followed by mass spectrometry

Genes (297):
RFC1, HSPA1A, KLHL36, POLD1, CCDC91, SRP14, EIF4G2, EIF3F, PCBP1, CCT5, CNOT1, SMARCA4, MATR3, SMARCA5, HSPB1, ENO3, GAPDH, POLDIP3, RUVBL1, WNK1, H2AC8, TRIM33, PARP1, DSG1, HNRNPF,
CCT2, RPA2, EIF4A3, CKAP5, MYH9, KPNA1, MYL6, ELOA, RPL11, PURB, HNRNPU, PCMT1, RPL29, KIF4B, RPS3, U2AF2, DKC1, ESRRA, ACTB, SF3B1, NOP56, SF3B3, PABPC1, UBE2NL, H2BC10,
H1-1, SMARCAD1, SEPTIN2, PPIA, HNRNPA1, NUMA1, TARDBP, PDXDC1, DDX17, SMC2, SLC46A3, CCT3, PGK2, NELFCD, FLNA, MARS1, IARS1, TUBB2A, PDS5A, TKT, NDRG1, MRPL39, TRRAP, VIM, HSPA5,
LILRB2, LYZ, HSPA2, ILF3, UBA52, ATAD5, GCN1, NPM1, HCFC1, YBX1, SNRPD2, TUBB6, DIDO1, TUBA1B, LMNA, PWP2, SLTM, RBM39, HSP90AA1, NFRKB, SNRPE, H1-3, GTF2I, DSP, NRIP1,
YWHAG, RPL22, ACTG2, HMGA1, RBM15, PHGDH, SNRNP200, HSP90AB1, TAF4, ANXA2, IMPDH2, NUP153, PRKDC, NUP214, MKI67, HNRNPD, RPS14, RANGAP1, HRNR, PHF8, HSPA1L, JUP, PRDX6, U2AF1, GTF3C1,
DDX3Y, UBA1, HELLS, SMC1A, EIF2S1, TNPO2, ATR, SBNO1, RFX3, CCT6A, RIF1, DDX21, PSMA1, TPI1, XRCC6, RPA1, RPL7A, PTBP1, RPL35, CFL2, KIFC1, TOP2A, EXOSC10, LARS1, MTA2,
CLASP1, DDX5, TP53BP1, IPO5, EXOSC8, XPO1, TOP1, TLK1, USO1, RAVER1, SEPTIN9, DCD, EEF1A2, NCOR1, KPNB1, DHX9, PPARGC1B, CAT, WRNIP1, DDX39A, RFC4, PCBP3, TRIP13, CAND1, WIZ,
RBP7, RPL9, GARRE1, RFC5, ACTBL2, RPLP1, PRDX1, CDC5L, ZNF668, DMAP1, TUBB4B, ETF1, CLTC, CHD8, DDB1, PSMC2, XRCC5, EXOSC2, HDAC2, GTF3C4, RPS4X, TOP2B, MAD1L1, RFC3, SFN,
SNRPA, FLNB, PKM, MDC1, RPS6KA2, TTK, PUF60, TOPBP1, HDAC1, PABPC4, VCP, P4HB, RPLP2, RPS8, TRIM28, RPL18, NUP160, GTF3C2, NHP2, MAGED2, TUBB, FANCI, TLN1, FASN, CTTN,
ALDOA, KLC3, TUBA3E, POLR1A, SMARCC2, NIBAN2, RFC2, SPTBN1, RPS27A, TBL3, EIF4A2, TNPO1, HSPA9, NUCLEOLIN, HNRNPM, HNRNPK, HDLBP, PGK1, DYNLL1, KIF4A, ILF2, CDKN2AIP, HSPA1B, EIF4A1, GBP1,
TUBA1C, GATAD2B, RPL7, TUBB7P, ANLN, IGFBP3, EHMT2, SPTAN1, HSPA8, HSPA6, ENO1, TXN, RACGAP1, PCBP2, CSTA, KIF2C, ACTG1, TLK2, DCAF1, CCAR2, LDHB, FUBP3, LDHA, VPS41, YBX3,
RUVBL2, DNM1L, SMC3, LCN1, TPX2, KIF23, RPL31, ELF2, ZC3HAV1, DDX3X, ASH1L, DYNLL2, FEN1, NELFB, SFPQ, RPLP0, PDE3A, CCT4, TPR, TMPO, KATNAL2, ANXA1
